SMAD9 (Homo sapiens): relations recorded in curated interaction databases

SMAD9 interacts with ABAT (BIND) [PMID 15231748]; ABTB1 (BIND/IntAct/BioGRID) [PMID 15231748]; ACTB (BIND/IntAct/BioGRID/HPRD) [PMID 15231748]; ACVR1 (HPRD) [PMID 10583507]; ADPRH (BIND) [PMID 15231748]; ADSS2 (BIND) [PMID 15231748]; AFF1 (BIND/IntAct/BioGRID/HPRD) [PMID 15231748]; ALAS2 (BIND) [PMID 15231748]; ALPL (BIND) [PMID 15231748]; AP2A1 (BIND/IntAct/BioGRID/HPRD) [PMID 15231748]; APEX1 (BioGRID) [PMID 28986522]; APPBP2 (HPRD) [PMID 15231748]; ARHGAP9 (IntAct/BioGRID/HPRD) [PMID 15231748]; ARID1B (BIND/IntAct/BioGRID) [PMID 15231748]; ARNT (IntAct/BioGRID/HPRD) [PMID 15231748]; ASB2 (BIND/IntAct/BioGRID/HPRD) [PMID 15231748]; ASH2L (BIND/IntAct/BioGRID/HPRD) [PMID 15231748]; BAZ1A (IntAct/BioGRID/HPRD) [PMID 15231748]; BCAR1 (BioGRID) [PMID 33001583]; BCL7B (BioGRID) [PMID 33961781]; BTG2 (HPRD) [PMID 15542835]; CAMSAP1 (BIND/IntAct/BioGRID) [PMID 15231748]; CEP135 (IntAct/BioGRID) [PMID 15231748]; CHPF (BIND/IntAct/BioGRID/HPRD) [PMID 15231748]; CLPB (IntAct/BioGRID/HPRD) [PMID 15231748].
SMAD9 interacts with CPA4 (BioGRID) [PMID 33961781]; CPXM2 (HPRD) [PMID 15231748]; CRY1 (IntAct) [PMID 23133559]; CSH1 (BIND/IntAct/BioGRID/HPRD) [PMID 15231748]; CSH2 (BIND/IntAct/BioGRID/HPRD) [PMID 15231748]; CTR9 (IntAct/BioGRID/HPRD) [PMID 15231748]; CXXC5 (IntAct/BioGRID/HPRD) [PMID 15231748]; CYP11A1 (BIND/IntAct/BioGRID/HPRD) [PMID 15231748]; DIAPH3 (BIND/IntAct/BioGRID) [PMID 15231748]; DKK1 (BIND/IntAct/BioGRID/HPRD) [PMID 15231748]; DNAJA3 (IntAct/BioGRID/HPRD) [PMID 15231748]; DNAJC7 (BIND/IntAct/BioGRID/HPRD) [PMID 15231748]; DPY30 (BioGRID) [PMID 27703004]; DSG4 (IntAct/BioGRID) [PMID 26186194, 28514442, 33961781]; DST (BIND/IntAct/BioGRID) [PMID 15231748]; DSTN (BIND/IntAct/BioGRID/HPRD) [PMID 15231748]; E4F1 (BIND/IntAct/BioGRID/HPRD) [PMID 15231748]; EIF3C (BIND/IntAct/BioGRID/HPRD) [PMID 15231748]; EIF3E (IntAct/BioGRID/HPRD) [PMID 15231748]; EIF3F (BIND/IntAct/BioGRID/HPRD) [PMID 15231748]; ERVV-1 (BIND/BioGRID/HPRD) [PMID 15231748]; EVC2 (BIND/IntAct/BioGRID/HPRD) [PMID 15231748]; EXPH5 (BIND/IntAct/BioGRID/HPRD) [PMID 15231748]; EZH2 (BioGRID) [PMID 30779601]; FAM13A (HPRD) [PMID 15231748].
SMAD9 interacts with FLI1 (BIND/IntAct/BioGRID/HPRD) [PMID 15231748]; FN1 (BIND/HPRD) [PMID 15231748]; FTL (IntAct/BioGRID/HPRD) [PMID 15231748]; GRN (BIND/IntAct/BioGRID/HPRD) [PMID 15231748, 32814053]; HDLBP (BioGRID) [PMID 36244648]; HEY1 (BIND/IntAct/BioGRID/HPRD) [PMID 15231748]; HEYL (BIND/IntAct/BioGRID/HPRD) [PMID 15231748]; HMGA2 (BioGRID) [PMID 18425117]; HUWE1 (BIND/HPRD) [PMID 15231748]; KAT2A (BioGRID) [PMID 15009097]; KAT2B (BioGRID) [PMID 15009097]; KDM1A (IntAct/BioGRID) [PMID 23455924]; KDM6A (BIND/IntAct/BioGRID/HPRD) [PMID 15231748]; KIF23 (BioGRID) [PMID 31586073]; KMT2D (BIND/IntAct/BioGRID/HPRD) [PMID 15231748]; LBX1 (HPRD) [PMID 15231748]; LEMD3 (IntAct/BioGRID/HPRD) [PMID 15231748, 26186194, 27703004, 28514442, 32296183, 33961781]; LMO4 (BIND/IntAct/BioGRID/HPRD) [PMID 15231748]; LNPEP (BIND/HPRD) [PMID 15231748]; LRP5 (IntAct/BioGRID/HPRD) [PMID 15231748]; MACO1 (IntAct/BioGRID/HPRD) [PMID 15231748]; MAN1A2 (IntAct/BioGRID/HPRD) [PMID 15231748]; MAN1C1 (BIND/IntAct/BioGRID/HPRD) [PMID 15231748]; MAN2B1 (BIND/HPRD) [PMID 15231748]; MBD1 (BIND/HPRD) [PMID 15231748].
SMAD9 interacts with MCM3AP (IntAct/BioGRID/HPRD) [PMID 15231748]; MED24 (BioGRID) [PMID 27703004]; MED29 (BioGRID) [PMID 27703004]; MED4 (BioGRID) [PMID 27703004]; METAP1 (BIND/IntAct/BioGRID) [PMID 15231748]; MGAT1 (BIND/IntAct/BioGRID/HPRD) [PMID 15231748]; MRPS30 (HPRD) [PMID 15231748]; MTMR10 (BIND/IntAct/BioGRID/HPRD) [PMID 15231748]; MTMR11 (BIND/IntAct/BioGRID/HPRD) [PMID 15231748]; MYC (BioGRID) [PMID 36424410]; NAGK (IntAct/BioGRID/HPRD) [PMID 15231748]; NOTCH1 (IntAct/BioGRID) [PMID 23022380]; NUP42 (HPRD) [PMID 15231748]; OTUB1 (BIND/IntAct/BioGRID/HPRD) [PMID 15231748]; PABPC4 (BIND/IntAct/BioGRID/HPRD) [PMID 15231748]; PAPPA (BIND/IntAct/BioGRID/HPRD) [PMID 15231748]; PELP1 (IntAct/BioGRID) [PMID 15231748]; PHKA2 (BIND/IntAct/BioGRID/HPRD) [PMID 15231748]; PIR (BIND/IntAct/BioGRID/HPRD) [PMID 15231748]; PKP2 (BIND/IntAct/BioGRID/HPRD) [PMID 15231748]; PLEC (IntAct/BioGRID/HPRD) [PMID 15231748]; PNPLA2 (IntAct/BioGRID/HPRD) [PMID 15231748]; PPARD (IntAct/BioGRID/HPRD) [PMID 15231748]; PPP2R2C (BioGRID) [PMID 33961781]; PPP2R5E (IntAct/BioGRID/HPRD) [PMID 15231748].
SMAD9 interacts with PRMT6 (IntAct/BioGRID) [PMID 23455924]; PSAP (BIND/IntAct/BioGRID/HPRD) [PMID 15231748]; PSG9 (IntAct/BioGRID) [PMID 26186194, 28514442, 33961781]; PSMD8 (IntAct/BioGRID) [PMID 15231748]; QARS1 (BIND/IntAct/BioGRID/HPRD) [PMID 15231748]; RAF1 (BioGRID) [PMID 36244648]; RANBP9 (IntAct/BioGRID/HPRD) [PMID 15231748]; RAPGEF4 (HPRD) [PMID 15231748]; RBMS1 (IntAct/BioGRID) [PMID 27173435]; RCL1 (HPRD) [PMID 15231748]; RER1 (HPRD) [PMID 15231748]; RFX1 (BIND/IntAct/BioGRID/HPRD) [PMID 15231748]; RMND5A (BIND/IntAct/BioGRID/HPRD) [PMID 15231748]; RNF123 (IntAct/BioGRID/HPRD) [PMID 15231748]; RRBP1 (BIND/IntAct/BioGRID/HPRD) [PMID 15231748]; RUBCN (BIND) [PMID 15231748]; SECISBP2 (BIND/IntAct/BioGRID/HPRD) [PMID 15231748]; SF3B1 (BIND/IntAct/BioGRID/HPRD) [PMID 15231748]; SIGMAR1 (HPRD) [PMID 15231748]; SIL1 (IntAct/BioGRID/HPRD) [PMID 15231748]; SKIC3 (IntAct/BioGRID) [PMID 15231748]; SMAD2 (BIND/IntAct/BioGRID/HPRD) [PMID 15231748, 33961781]; SMAD3 (IntAct/BioGRID/HPRD) [PMID 15231748, 26186194, 28514442, 33961781]; SMAD4 (IntAct/BioGRID/HPRD) [PMID 10583507, 16189514, 25502805, 25609649, 31515488, 31932471 and 1 more]; SMAD7 (BioGRID) [PMID 26555259].
SMAD9 interacts with SMAP2 (IntAct/BioGRID) [PMID 27173435]; SMG1 (BIND/HPRD) [PMID 15231748]; SNRNP70 (IntAct/BioGRID/HPRD) [PMID 15231748]; SPTBN1 (BIND/IntAct/BioGRID/HPRD) [PMID 15231748]; STAG1 (BIND/HPRD) [PMID 15231748]; SVEP1 (IntAct/BioGRID/HPRD) [PMID 15231748]; TBCD (IntAct/BioGRID/HPRD) [PMID 15231748]; TERF1 (BIND/IntAct/BioGRID/HPRD) [PMID 15231748]; TINAGL1 (BIND/IntAct/BioGRID/HPRD) [PMID 15231748]; TOB1 (BioGRID/HPRD) [PMID 11163184]; TRIM29 (BIND/IntAct/BioGRID) [PMID 15231748]; TRIM67 (BioGRID) [PMID 36215168]; TRIP12 (IntAct/BioGRID/HPRD) [PMID 15231748]; TWNK (IntAct/BioGRID/HPRD) [PMID 15231748]; UBA6 (IntAct/BioGRID/HPRD) [PMID 15231748]; UBE3A (BIND/HPRD) [PMID 15231748]; UBQLN1 (BIND/IntAct/BioGRID/HPRD) [PMID 15231748]; UBQLN4 (IntAct/BioGRID/HPRD) [PMID 15231748]; UNC45A (IntAct/BioGRID/HPRD) [PMID 15231748]; VCPIP1 (BIND/IntAct/BioGRID) [PMID 15231748]; VPS8 (IntAct/BioGRID/HPRD) [PMID 15231748]; VSIG8 (IntAct/BioGRID) [PMID 26186194, 28514442, 33961781]; XAB2 (BIND/HPRD) [PMID 15231748]; YWHAQ (BIND/IntAct/BioGRID/HPRD) [PMID 15231748]; ZEB2 (IntAct/BioGRID/HPRD) [PMID 15231748].
SMAD9 interacts with ZNF143 (IntAct/BioGRID) [PMID 27173435]; ZNF484 (HPRD) [PMID 15231748]; ZNF557 (BIND/IntAct/BioGRID/HPRD) [PMID 15231748]; ZNF587 (HPRD) [PMID 15231748]; ZNF587B (BioGRID) [PMID 15231748]; ZNF592 (IntAct/BioGRID/HPRD) [PMID 15231748]; ZNF8 (BIND) [PMID 15231748]; ZNF83 (BIND/IntAct/BioGRID/HPRD) [PMID 15231748]; ZSCAN4 (BIND/IntAct/BioGRID/HPRD) [PMID 15231748].
SMAD9 is in a complex with BACH1 (CORUM) [PMID 16101586]; ERCC3 (CORUM) [PMID 16101586]; GJB6 (CORUM) [PMID 16101586]; KLF10 (CORUM) [PMID 16101586]; MXI1 (CORUM) [PMID 16101586]; PSMC3 (CORUM) [PMID 16101586]; TGFBI (CORUM) [PMID 16101586].